chemosensory neuron of dorsal double row bristle
Drosophila melanogaster, Alliance of Genome Resources curated wild-type expression

Chemosensory neuron that has its dendrite in a bristle of the dorsal double row.

Identifier: FBbt:00100193
Parent terms: is a gustatory receptor neuron of the wing

Genes expressed here (1):
- dpr1 (defective proboscis extension response 1): (adult stage, in situ reporter) PMID:26598558
